Set: vx2
Species: Homo sapiens
Database: Enrichr library Jensen TISSUES
Set type: genes or proteins expressed in a tissue or cell type
Resource: http://tissues.jensenlab.org/

Genes (9):
ADAM17, VEGFA, PPP1R12A, MIR1275, HBA1, SMUG1, EBPL, F2, ECHDC3
